Organism: Mus musculus
Source: miEAA, miRBase Seed family mature

microRNAs (1):
- mmu-miR-6238

microRNA set: UAUUAGU
